# WAY-389073

Organism: Homo sapiens
Source: Probes & Drugs

Targets (7):
- ALDH1A1 (aldehyde dehydrogenase 1 family member A1): biochemical pActivity 4.4
- CYP1A2 (cytochrome P450 family 1 subfamily A member 2): biochemical pActivity 5.65
- CYP2C19 (cytochrome P450 family 2 subfamily C member 19): biochemical pActivity 5.5
- CYP2C9 (cytochrome P450 family 2 subfamily C member 9): biochemical pActivity 5.5
- CYP3A4 (cytochrome P450 family 3 subfamily A member 4): biochemical pActivity 5.8
- HTT (huntingtin): biochemical pActivity 4.45
- KDM4E (lysine demethylase 4E): biochemical pActivity 4.45
